Set: Hypothalamic Dysfunction Syndromes
Species: Homo sapiens
Database: Harmonizome dataset DisGeNET Gene-Disease Associations
Link: https://www.disgenet.org/browser/0/1/0/C0751230
Set type: disease
Association: gene-disease associations curated from genetic association studies
Measurement: genetic association by data aggregation from genome-wide association and other genetic association studies

Genes (12):
- TACR3 (tachykinin receptor 3)
- TRH (thyrotropin releasing hormone)
- GNRH1 (gonadotropin releasing hormone 1)
- GHRH (growth hormone releasing hormone)
- APP (amyloid beta precursor protein)
- GH1 (growth hormone 1)
- CSF2 (colony stimulating factor 2)
- PRL (prolactin)
- LAMC2 (laminin subunit gamma 2)
- NPY (neuropeptide Y)
- AVP (arginine vasopressin)
- LEP (leptin)
